Relations of Homo sapiens SYNCRIP in curated interaction databases, through Pathway Commons (part 2 of 2)

SYNCRIP interacts with MYPOP (IntAct/BioGRID) [PMID 32296183]; NAALADL1 (HPRD) [PMID 9847309]; NAPA (IntAct) [PMID 28877994]; NAPG (IntAct) [PMID 28877994]; NAT10 (IntAct/BioGRID) [PMID 26496610]; NCAPD3 (IntAct) [PMID 29028794]; NCBP1 (IntAct/BioGRID) [PMID 32960270, 35831314]; NCBP2 (BioGRID) [PMID 26344197]; NCBP3 (IntAct) [PMID 32960270]; NCL (BioGRID) [PMID 35831314]; NDN (IntAct/BioGRID) [PMID 32529326]; NDUFB5 (IntAct/BioGRID) [PMID 26496610]; NDUFV2 (BioGRID) [PMID 22939629]; NEDD8 (IntAct/BioGRID) [PMID 21145461]; NEK4 (IntAct/BioGRID) [PMID 25798074]; NELFB (BioGRID) [PMID 22863883]; NFKB1 (IntAct) [PMID 25609649]; NFX1 (BioGRID) [PMID 29395067, 31059266]; NHLRC2 (BioGRID) [PMID 31594818]; NHS (IntAct/BioGRID) [PMID 26496610]; NKAP (IntAct/BioGRID) [PMID 28514442]; NOP10 (IntAct/BioGRID) [PMID 26496610]; NOP2 (IntAct/BioGRID) [PMID 26496610]; NR2C2 (BioGRID) [PMID 30463901]; NR4A1 (BioGRID) [PMID 33087562].
SYNCRIP interacts with NSMCE2 (IntAct/BioGRID) [PMID 26496610]; NSRP1 (BioGRID) [PMID 35831314]; NTRK1 (BioGRID) [PMID 25921289]; NUDCD2 (BioGRID) [PMID 32665550]; NUPR1 (IntAct/DIP/BioGRID) [PMID 16478804, 19650074]; OASL (IntAct/BioGRID) [PMID 30833792]; OBSL1 (BioGRID) [PMID 24711643]; ODF2 (IntAct) [PMID 35709258]; OGT (BioGRID) [PMID 32994395]; ORC2 (IntAct) [PMID 20808282]; OTUD4 (BioGRID) [PMID 29395067]; PABPC1 (BioGRID/HPRD) [PMID 11051545, 22939629, 26344197, 29395067, 35831314]; PABPC4 (BioGRID) [PMID 29395067, 35271311, 35831314]; PABPN1 (BioGRID) [PMID 35831314]; PAICS (BioGRID) [PMID 35831314]; PAIP1 (IntAct/BioGRID/HPRD) [PMID 11051545, 35831314]; PAIP2 (BioGRID) [PMID 29395067]; PAK1 (IntAct) [PMID 32814053]; PAK2 (BioGRID) [PMID 35831314]; PAK4 (IntAct) [PMID 29100370]; PARP1 (BioGRID) [PMID 35013556]; PCBP1 (BioGRID) [PMID 27684187]; PCDH7 (IntAct/BioGRID) [PMID 26496610]; PCM1 (BioGRID) [PMID 26496610]; PCSK7 (HPRD) [PMID 11051545].
SYNCRIP interacts with PDCL (IntAct/BioGRID) [PMID 26496610]; PECAM1 (IntAct) [PMID 32814053]; PER2 (BioGRID) [PMID 35122331]; PGR (IntAct) [PMID 33846359]; PHB1 (BioGRID) [PMID 22939629, 27025967]; PHC2 (IntAct/BioGRID) [PMID 26496610]; PHGDH (IntAct) [PMID 28877994]; PI4KA (IntAct/BioGRID) [PMID 26496610]; PIAS4 (IntAct) [PMID 32814053]; PIH1D1 (BioGRID) [PMID 28515276]; PINK1 (BioGRID) [PMID 31300519]; PKD1L2 (IntAct/BioGRID) [PMID 30021884]; PLCB3 (IntAct/BioGRID) [PMID 26496610]; PLCG1 (BioGRID) [PMID 9341187]; PLEKHA4 (BioGRID) [PMID 31091453]; PLEKHA7 (IntAct) [PMID 28877994]; PLP2 (BioGRID) [PMID 22939629]; PLXNA3 (IntAct/BioGRID) [PMID 26496610]; PML (BioGRID) [PMID 34795231]; PNPLA8 (IntAct/BioGRID) [PMID 26496610]; POC5 (IntAct) [PMID 35709258]; PPIE (BioGRID) [PMID 27684187]; PPIL1 (IntAct/BioGRID) [PMID 26496610]; PPIL3 (IntAct/BioGRID) [PMID 26496610]; PPP1CA (BioGRID) [PMID 22939629, 29669786].
SYNCRIP interacts with PRC1 (BioGRID) [PMID 31586073]; PRKAB1 (IntAct) [PMID 17353931]; PRKDC (IntAct) [PMID 20808282]; PRKN (BioGRID) [PMID 24244333, 35256949, 35509820]; PRKRA (IntAct/BioGRID) [PMID 17353931]; PRMT1 (IntAct/BioGRID) [PMID 12183049, 16879614, 23455924, 29395067, 32296183, 34728620]; PRMT8 (IntAct/BioGRID) [PMID 19060904, 23455924, 25416956, 26186194, 28514442, 29892012 and 2 more]; PRPF40A (IntAct/BioGRID) [PMID 26496610]; PRPF8 (BioGRID) [PMID 28515276]; PRPS1 (HPRD) [PMID 16189514]; PRR3 (BioGRID) [PMID 33961781]; PRRC2A (BioGRID) [PMID 29395067]; PRRC2B (BioGRID) [PMID 29395067]; PRRC2C (BioGRID) [PMID 29395067]; PSMD2 (IntAct/BioGRID) [PMID 26496610]; PSMD7 (BioGRID) [PMID 22863883]; PSPC1 (BioGRID) [PMID 35271311]; PTCD3 (BioGRID) [PMID 22939629, 29395067]; PTGR2 (BioGRID) [PMID 26496610]; PTMA (IntAct/BioGRID) [PMID 26496610]; PTPN11 (BioGRID) [PMID 9847309]; PTTG1 (IntAct/BioGRID) [PMID 26496610]; PUF60 (IntAct/BioGRID) [PMID 17353931]; PUM1 (BioGRID) [PMID 29395067]; PURG (BioGRID) [PMID 33961781].
SYNCRIP interacts with QKI (IntAct/BioGRID) [PMID 28514442, 33961781]; R3HDM1 (BioGRID) [PMID 29395067]; RAB1A (BioGRID) [PMID 35831314]; RAB5A (IntAct) [PMID 32814053]; RABAC1 (HPRD) [PMID 16189514]; RACGAP1 (IntAct/BioGRID) [PMID 26496610]; RACK1 (BioGRID) [PMID 22863883]; RAD21 (BioGRID) [PMID 22145905]; RAD50 (IntAct) [PMID 20808282]; RALY (BioGRID) [PMID 22939629]; RAN (IntAct) [PMID 32814053]; RB1CC1 (BioGRID) [PMID 34226595]; RBM10 (IntAct/BioGRID) [PMID 26496610]; RBM14 (BioGRID) [PMID 35271311]; RBM28 (BioGRID) [PMID 33961781]; RBM39 (BioGRID) [PMID 28302793, 35271311]; RBM42 (BioGRID) [PMID 35271311]; RBM45 (IntAct/BioGRID) [PMID 26979993]; RBMS1 (BioGRID) [PMID 29395067]; RBMS2 (BioGRID) [PMID 22939629]; RBMXL1 (IntAct/BioGRID) [PMID 28514442, 33961781]; RC3H1 (BioGRID) [PMID 29395067, 30209976]; RC3H2 (BioGRID) [PMID 30209976]; RCC1L (BioGRID) [PMID 22939629]; RECQL (IntAct/BioGRID) [PMID 26496610].
SYNCRIP interacts with RECQL4 (BioGRID) [PMID 29229926]; REST (BioGRID) [PMID 27976729]; RET (IntAct/BioGRID) [PMID 26496610]; RIOK1 (BioGRID) [PMID 21081503]; RNF113A (BioGRID) [PMID 35819319]; RNF2 (BioGRID) [PMID 24457600]; RO60 (BioGRID) [PMID 35831314]; RPA1 (BioGRID) [PMID 24332808]; RPA2 (BioGRID) [PMID 24332808]; RPA3 (BioGRID) [PMID 24332808]; RPL10 (BioGRID) [PMID 22939629]; RPL23A (BioGRID) [PMID 22863883]; RPL24 (IntAct/BioGRID) [PMID 22863883, 30021884]; RPL26L1 (IntAct/BioGRID) [PMID 28514442, 33961781]; RPLP0 (BioGRID) [PMID 35831314]; RPN1 (IntAct/BioGRID) [PMID 22939629, 28877994]; RPRD1B (IntAct) [PMID 28877994]; RPS20 (BioGRID) [PMID 22939629, 34079125]; RPS21 (BioGRID) [PMID 22863883]; RPS27A (IntAct/BioGRID) [PMID 28514442, 33961781]; RPS27L (BioGRID) [PMID 22863883]; RPS3 (BioGRID) [PMID 33961781, 35831314]; RPS3A (BioGRID) [PMID 35831314]; RPS6 (BioGRID) [PMID 35831314]; RPS9 (BioGRID) [PMID 35831314].
SYNCRIP interacts with RPSA (IntAct/BioGRID) [PMID 22863883, 28877994]; RPUSD4 (BioGRID) [PMID 22939629]; RRBP1 (IntAct) [PMID 28877994]; RRP15 (IntAct/BioGRID) [PMID 26496610]; RSPRY1 (IntAct) [PMID 28877994]; RTN4 (HPRD) [PMID 16189514]; RTRAF (BioGRID) [PMID 22863883]; RUNX1 (BioGRID) [PMID 28533407]; RUVBL1 (IntAct) [PMID 20808282]; RUVBL2 (IntAct) [PMID 20808282]; SAFB (IntAct) [PMID 28877994]; SBF2 (IntAct/BioGRID) [PMID 26496610]; SCARNA22 (BioGRID) [PMID 22751105]; SCO1 (IntAct/BioGRID) [PMID 26496610]; SDC2 (IntAct/BioGRID) [PMID 26496610, 32814053]; SDC4 (IntAct) [PMID 28877994]; SEC13 (IntAct) [PMID 28877994]; SEC23A (IntAct) [PMID 28877994]; SEC23B (IntAct) [PMID 28877994]; SEC24C (IntAct) [PMID 28877994]; SECISBP2 (BioGRID) [PMID 29395067]; SEH1L (IntAct) [PMID 28877994]; SEMA7A (IntAct) [PMID 28877994]; SEPHS1 (IntAct) [PMID 28877994]; SEPTIN2 (IntAct) [PMID 28877994].
SYNCRIP interacts with SEPTIN7 (IntAct) [PMID 28877994]; SERBP1 (BioGRID) [PMID 34079125]; SERPINH1 (IntAct) [PMID 28877994]; SET (IntAct) [PMID 28877994]; SETD1A (IntAct) [PMID 28877994]; SETD1B (IntAct/BioGRID) [PMID 26496610]; SF1 (IntAct) [PMID 28877994]; SF3A1 (BioGRID) [PMID 35271311]; SF3A2 (IntAct/BioGRID) [PMID 17332742]; SF3B3 (BioGRID) [PMID 26344197]; SFPQ (IntAct/BioGRID) [PMID 28514442, 28877994, 33961781]; SGF29 (IntAct) [PMID 28877994]; SGTA (IntAct) [PMID 28877994]; SH3GL1 (IntAct) [PMID 28877994]; SH3GLB1 (IntAct) [PMID 32814053]; SH3KBP1 (IntAct) [PMID 28877994]; SHKBP1 (IntAct) [PMID 28877994]; SIPA1L3 (IntAct) [PMID 28877994]; SIRT1 (IntAct) [PMID 19343720]; SIRT6 (BioGRID) [PMID 24169447]; SIRT7 (BioGRID) [PMID 22586326]; SLBP (IntAct) [PMID 28877994]; SLC25A20 (IntAct/BioGRID) [PMID 26496610]; SLC25A25 (IntAct/BioGRID) [PMID 26496610]; SMG1 (IntAct) [PMID 19417104].
SYNCRIP interacts with SMG7 (BioGRID) [PMID 29395067]; SMN1 (IntAct/BioGRID/HPRD) [PMID 11773003, 28877994, 29395067]; SMN2 (IntAct/BioGRID/HPRD) [PMID 11773003, 28877994, 29395067]; SMTN (IntAct) [PMID 28877994]; SMURF1 (BioGRID) [PMID 23184937]; SNAI1 (BioGRID) [PMID 29331416]; SNAP23 (BioGRID) [PMID 22939629]; SND1 (BioGRID) [PMID 29395067]; SNRNP70 (IntAct/BioGRID) [PMID 22939629, 28514442, 28877994, 29802200, 33961781]; SNRPA (BioGRID) [PMID 35271311]; SNRPA1 (BioGRID) [PMID 22939629]; SNRPB (BioGRID) [PMID 35271311]; SNRPC (BioGRID) [PMID 33961781, 35271311]; SNRPF (BioGRID) [PMID 35271311]; SNU13 (BioGRID) [PMID 26344197]; SNW1 (IntAct/BioGRID) [PMID 20467437, 28877994]; SNX9 (IntAct) [PMID 28877994]; SORBS1 (IntAct) [PMID 28877994]; SORBS2 (IntAct) [PMID 28877994]; SORBS3 (IntAct/BioGRID) [PMID 26496610]; SORT1 (IntAct/BioGRID) [PMID 26496610]; SPINT1 (IntAct) [PMID 28877994]; SPRTN (BioGRID) [PMID 23254330]; SPTAN1 (IntAct) [PMID 28877994]; SPTBN1 (IntAct) [PMID 28877994].
SYNCRIP interacts with SQSTM1 (IntAct/BioGRID) [PMID 28877994, 33545068]; SRA1 (BioGRID) [PMID 35831314]; SRC (IntAct) [PMID 28877994]; SRRM2 (IntAct/BioGRID) [PMID 22939629, 28877994]; SRRT (IntAct) [PMID 28877994]; SRSF1 (BioGRID) [PMID 22939629]; SRSF3 (BioGRID) [PMID 22939629, 33961781]; SS18 (IntAct/BioGRID) [PMID 26496610]; SSR1 (IntAct) [PMID 28877994]; SSRP1 (BioGRID) [PMID 35271311]; SSX2 (BioGRID) [PMID 26496610]; SSX2B (BioGRID) [PMID 26496610]; STAU1 (BioGRID) [PMID 23125841, 29395067, 30948266, 35831314]; STAU2 (BioGRID) [PMID 29395067]; STIP1 (BioGRID) [PMID 33239621]; STK24 (IntAct/BioGRID) [PMID 17353931]; STOML2 (IntAct/BioGRID) [PMID 22939629, 28877994]; STON2 (IntAct) [PMID 28877994]; STT3B (BioGRID) [PMID 22939629]; SUMO2 (BioGRID) [PMID 32786267]; SYT1 (BioGRID/HPRD) [PMID 10734137]; SYT11 (HPRD) [PMID 10734137]; SYT2 (BioGRID/HPRD) [PMID 10734137]; SYT3 (BioGRID/HPRD) [PMID 10734137]; SYT4 (BioGRID/HPRD) [PMID 10734137].
SYNCRIP interacts with SYT7 (BioGRID/HPRD) [PMID 10734137]; SYT8 (BioGRID/HPRD) [PMID 10734137]; SYT9 (BioGRID/HPRD) [PMID 10734137]; TAF15 (BioGRID) [PMID 29884807, 35831314]; TARBP1 (IntAct/BioGRID) [PMID 26496610]; TARDBP (IntAct/BioGRID) [PMID 20020773, 22939629, 32814053]; TBC1D10B (IntAct/BioGRID) [PMID 26496610]; TCIRG1 (IntAct/BioGRID) [PMID 26496610]; TDRD3 (BioGRID) [PMID 29395067]; TFCP2 (BioGRID) [PMID 31501420]; THUMPD1 (BioGRID) [PMID 26344197]; TIMM50 (BioGRID) [PMID 22939629]; TIPARP (BioGRID) [PMID 35439318]; TLN1 (IntAct/BioGRID) [PMID 26496610]; TLN2 (IntAct/BioGRID) [PMID 26496610]; TMEM177 (BioGRID) [PMID 22939629]; TNF (BioGRID) [PMID 27545878]; TNFRSF1A (IntAct/BioGRID) [PMID 26496610]; TNIP2 (BioGRID) [PMID 27609421]; TOP1 (BioGRID) [PMID 35271311]; TOP3B (BioGRID) [PMID 29395067]; TOR1AIP1 (IntAct/BioGRID) [PMID 30021884]; TP53 (BioGRID) [PMID 31152661, 32807901]; TP63 (IntAct/BioGRID) [PMID 20085233]; TRAF2 (HPRD) [PMID 16189514].
SYNCRIP interacts with TRIM24 (BioGRID) [PMID 35803934]; TRIM25 (IntAct/BioGRID) [PMID 22810585, 29117863]; TRIM31 (BioGRID) [PMID 34650049]; TRIM37 (BioGRID) [PMID 33194618]; TRIM50 (BioGRID) [PMID 28431233]; TRIM55 (IntAct/BioGRID) [PMID 31391242]; TRIM63 (IntAct/BioGRID) [PMID 31391242]; TRIM67 (BioGRID) [PMID 36215168]; TRIOBP (IntAct/BioGRID) [PMID 26496610]; TRIP4 (BioGRID) [PMID 27684187]; TRMT112 (IntAct/BioGRID) [PMID 26496610]; TSNAX (IntAct/BioGRID) [PMID 26496610]; TUBB3 (IntAct/BioGRID) [PMID 26496610]; TUFM (BioGRID) [PMID 32877691]; TUT7 (BioGRID) [PMID 29395067]; TXN (BioGRID) [PMID 22939629]; TXNL4A (IntAct/BioGRID) [PMID 26496610]; U2AF1 (BioGRID) [PMID 22939629]; U2AF2 (BioGRID) [PMID 22939629, 26641092]; UACA (IntAct/BioGRID) [PMID 26496610]; UBC (BioGRID) [PMID 16196087]; UBE2A (BioGRID) [PMID 28031328]; UBE2K (IntAct) [PMID 32814053]; UBE2L6 (BioGRID) [PMID 27684187]; UBE2M (BioGRID) [PMID 28581483].
SYNCRIP interacts with UBE2S (BioGRID) [PMID 26344197]; UBE3A (BioGRID) [PMID 29511261]; UBL4A (BioGRID) [PMID 23246001]; UBQLN1 (BioGRID) [PMID 33277362]; UFL1 (BioGRID) [PMID 32807901]; UFSP2 (IntAct/BioGRID) [PMID 26496610]; UPF1 (BioGRID) [PMID 26344197, 29395067, 35271311]; USP1 (IntAct/BioGRID) [PMID 26496610]; USP13 (IntAct/BioGRID) [PMID 26496610]; USP14 (BioGRID) [PMID 30425250]; USP32 (IntAct/BioGRID) [PMID 26496610]; UTP3 (IntAct/BioGRID) [PMID 28514442]; UVSSA (IntAct/BioGRID) [PMID 26496610]; VCAM1 (IntAct/BioGRID) [PMID 19738201, 22623428]; VCP (BioGRID) [PMID 35562734]; VIM (IntAct) [PMID 32814053]; VIRMA (BioGRID) [PMID 29507755]; VRK1 (BioGRID) [PMID 28927264]; WDR5 (BioGRID) [PMID 33022573]; WDR76 (BioGRID) [PMID 27248496, 31353912]; WDR77 (BioGRID) [PMID 28977470]; WDR91 (IntAct/BioGRID) [PMID 26496610]; WWP2 (BioGRID) [PMID 25071155, 31048545]; XRN1 (BioGRID) [PMID 26344197]; XRN2 (BioGRID) [PMID 29395067].
SYNCRIP interacts with YAP1 (BioGRID) [PMID 27684187, 31501420]; YBX1 (IntAct/BioGRID) [PMID 22118625, 22939629, 23986595, 25497084, 26496610, 35831314]; YBX2 (BioGRID) [PMID 33961781]; YPEL5 (IntAct/BioGRID) [PMID 27173435]; YTHDC2 (BioGRID) [PMID 33961781]; YTHDF1 (IntAct/BioGRID) [PMID 28514442, 33961781]; YTHDF2 (BioGRID) [PMID 29395067]; YTHDF3 (BioGRID) [PMID 29395067]; ZBTB14 (IntAct/BioGRID) [PMID 26496610]; ZBTB18 (IntAct) [PMID 35800763]; ZBTB2 (BioGRID) [PMID 33301849]; ZC3H18 (BioGRID) [PMID 29298432]; ZC3H7A (BioGRID) [PMID 29395067]; ZC3H8 (IntAct/BioGRID) [PMID 28514442]; ZC3HAV1 (BioGRID) [PMID 29395067]; ZEB1 (IntAct/BioGRID) [PMID 26496610, 34462429]; ZFP36L2 (BioGRID) [PMID 29449217]; ZNF169 (IntAct/BioGRID) [PMID 28514442]; ZNF263 (HPRD) [PMID 16189514]; ZNF286A (IntAct/BioGRID) [PMID 26496610]; ZNF598 (BioGRID) [PMID 26344197]; ZNF746 (BioGRID) [PMID 25315684]; ZRANB1 (BioGRID) [PMID 35944360]; ZRANB2 (IntAct/BioGRID) [PMID 28514442].
SYNCRIP is affected by messenger RNA (IntAct) [PMID 11278713, 12024010, 14681455, 19029303, 23640942]; zinc(2+) (IntAct) [PMID 8999813, 11134005, 11352648, 11727199, 12881431, 14681455 and 1 more].
SYNCRIP is in a complex with A1CF (IntAct) [PMID 8999813, 11134005, 11352648, 11727199, 12881431, 14681455 and 1 more]; ALYREF (CORUM) [PMID 11991638]; APOBEC1 (IntAct) [PMID 8999813, 11134005, 11352648, 11727199, 12881431, 14681455 and 1 more]; AQR (CORUM) [PMID 11991638]; CACTIN (CORUM) [PMID 11991638]; CDC40 (CORUM) [PMID 11991638]; CDC5L (CORUM) [PMID 11991638]; CRNKL1 (CORUM) [PMID 11991638]; CSDE1 (IntAct/CORUM) [PMID 11051545, 14681455]; CWC15 (CORUM) [PMID 11991638]; CWC22 (CORUM) [PMID 11991638]; CWC27 (CORUM) [PMID 11991638]; DDX23 (CORUM) [PMID 11991638]; DDX41 (CORUM) [PMID 11991638]; DDX5 (CORUM) [PMID 11991638]; DHX35 (CORUM) [PMID 11991638]; DHX38 (CORUM) [PMID 11991638]; DHX8 (CORUM) [PMID 11991638]; DHX9 (IntAct/CORUM) [PMID 11278713, 12024010, 14681455, 19029303, 23640942]; EFTUD2 (CORUM) [PMID 11991638]; EIF4A3 (CORUM) [PMID 11991638]; ELAVL1 (CORUM) [PMID 19029303]; EPRS1 (IntAct/CORUM) [PMID 14681455, 15479637, 22386318, 29152905]; ESS2 (CORUM) [PMID 11991638]; FRG1 (CORUM) [PMID 11991638].
SYNCRIP is in a complex with GAPDH (IntAct/CORUM) [PMID 14681455, 15479637, 22386318, 29152905]; GPATCH1 (CORUM) [PMID 11991638]; HNRNPA1 (CORUM) [PMID 11991638]; HNRNPA2B1 (CORUM) [PMID 11991638]; HNRNPA3 (CORUM) [PMID 11991638]; HNRNPAB (IntAct) [PMID 8999813, 11134005, 11352648, 11727199, 12881431, 14681455 and 1 more]; HNRNPC (CORUM) [PMID 11991638]; HNRNPD (IntAct/CORUM) [PMID 11051545, 14681455]; HNRNPF (CORUM) [PMID 11991638]; HNRNPH1 (CORUM) [PMID 11991638]; HNRNPK (CORUM) [PMID 11991638]; HNRNPM (CORUM) [PMID 11991638]; HNRNPR (CORUM) [PMID 11991638]; HNRNPU (IntAct/CORUM) [PMID 11278713, 11991638, 12024010, 14681455, 19029303, 23640942]; IGF2BP1 (IntAct/CORUM) [PMID 11278713, 12024010, 14681455, 19029303, 23640942]; ISY1 (CORUM) [PMID 11991638]; LSM2 (CORUM) [PMID 11991638]; LSM3 (CORUM) [PMID 11991638]; MAGOH (CORUM) [PMID 11991638]; MTREX (CORUM) [PMID 11991638]; PABPC1 (IntAct/CORUM) [PMID 11051545, 11991638, 14681455]; PAIP1 (IntAct/CORUM) [PMID 11051545, 14681455]; PLRG1 (CORUM) [PMID 11991638]; PNN (CORUM) [PMID 11991638]; PPIE (CORUM) [PMID 11991638].
SYNCRIP is in a complex with PPIL1 (CORUM) [PMID 11991638]; PPIL3 (CORUM) [PMID 11991638]; PPWD1 (CORUM) [PMID 11991638]; PRP4K (CORUM) [PMID 11991638]; PRPF19 (CORUM) [PMID 11991638]; PRPF6 (CORUM) [PMID 11991638]; PRPF8 (CORUM) [PMID 11991638]; RALY (CORUM) [PMID 11991638]; RBM22 (CORUM) [PMID 11991638]; RBM8A (CORUM) [PMID 11991638]; RBMX (CORUM) [PMID 11991638]; RPL13A (IntAct/CORUM) [PMID 14681455, 15479637, 22386318, 29152905]; RPL26 (CORUM) [PMID 19029303]; RPS6 (CORUM) [PMID 19029303]; SART1 (CORUM) [PMID 11991638]; SF3A1 (CORUM) [PMID 11991638]; SF3A2 (CORUM) [PMID 11991638]; SF3A3 (CORUM) [PMID 11991638]; SF3B1 (CORUM) [PMID 11991638]; SF3B2 (CORUM) [PMID 11991638]; SF3B3 (CORUM) [PMID 11991638]; SLU7 (CORUM) [PMID 11991638]; SNRNP200 (CORUM) [PMID 11991638]; SNRNP40 (CORUM) [PMID 11991638]; SNRPA1 (CORUM) [PMID 11991638].
SYNCRIP is in a complex with SNRPB (CORUM) [PMID 11991638]; SNRPB2 (CORUM) [PMID 11991638]; SNRPD1 (CORUM) [PMID 11991638]; SNRPD2 (CORUM) [PMID 11991638]; SNRPD3 (CORUM) [PMID 11991638]; SNRPE (CORUM) [PMID 11991638]; SNRPF (CORUM) [PMID 11991638]; SNRPG (CORUM) [PMID 11991638]; SNW1 (CORUM) [PMID 11991638]; SRRM1 (CORUM) [PMID 11991638]; SRRM2 (CORUM) [PMID 11991638]; SRSF1 (CORUM) [PMID 11991638]; STAU1 (CORUM) [PMID 19029303]; SYF2 (CORUM) [PMID 11991638]; TFIP11 (CORUM) [PMID 11991638]; U2AF1 (CORUM) [PMID 11991638]; WDR83 (CORUM) [PMID 11991638]; XAB2 (CORUM) [PMID 11991638]; YBX1 (IntAct/CORUM) [PMID 11278713, 12024010, 14681455, 19029303, 23640942]; ZCCHC8 (CORUM) [PMID 11991638].